Organism: Mus musculus
Source: miEAA, GO Annotations indirect mature

microRNAs (32):
mmu-miR-1187 mmu-miR-129-5p mmu-miR-1894-3p mmu-miR-1897-5p mmu-miR-1970 mmu-miR-27a-3p mmu-miR-29a-3p mmu-miR-29b-3p mmu-miR-29c-3p mmu-miR-30e-5p mmu-miR-329-3p mmu-miR-362-3p mmu-miR-362-5p mmu-miR-377-3p mmu-miR-378b mmu-miR-425-5p mmu-miR-466a-5p mmu-miR-466d-5p mmu-miR-466e-5p mmu-miR-466f-3p mmu-miR-466i-5p mmu-miR-466k mmu-miR-466l-5p mmu-miR-466m-3p mmu-miR-466o-3p
mmu-miR-466p-5p mmu-miR-501-5p mmu-miR-541-5p mmu-miR-599 mmu-miR-687 mmu-miR-9-5p mmu-miR-96-5p

microRNA set: negative regulation of steroid biosynthetic process (GO:0010894)
